Organism: Homo sapiens
Source: miEAA, miRTarBase mature

microRNAs (2):
hsa-miR-335-5p, hsa-miR-124-3p

microRNA set: DACT1
